# Orphan amine receptors (AMR-ORPH)

Organism: Drosophila melanogaster
Source: FlyBase gene groups

Members (1):
- CG13579 (uncharacterized protein)

Identifier: FBgg0000091
Parent terms: subgroup of Amine receptors (AMR)
